# [pyruvate dehydrogenase (acetyl-transferring)]-phosphatase activity

Organism: Canis lupus familiaris
Source: Gene Ontology annotations
Aspect: molecular function
Evidence codes: IBA biological aspect of ancestor; IEA electronic annotation

Catalysis of the reaction: O-phospho-L-seryl-[pyruvate dehydrogenase E1 alpha subunit] + H2O = L-seryl-[pyruvate dehydrogenase E1 alpha subunit] + phosphate.

Genes annotated directly (1):
- PDP2 (pyruvate dehydrogenase phosphatase catalytic subunit 2): enables, IEA; IBA

Genes annotated directly: enables, IEA (4):
- PPM1M (protein phosphatase, Mg2+/Mn2+ dependent 1M)
- PPM1J (protein phosphatase, Mg2+/Mn2+ dependent 1J)
- PPM1H (protein phosphatase, Mg2+/Mn2+ dependent 1H)
- PDP1 (pyruvate dehydrogenase phosphatase catalytic subunit 1)

Identifier: GO:0004741
Synonyms: [pyruvate dehydrogenase (lipoamide)] phosphatase activity; [pyruvate dehydrogenase (lipoamide)] phosphatase, intrinsic catalyst activity; pyruvate dehydrogenase (lipoamide) phosphatase activity
Parent terms: is a protein serine/threonine phosphatase activity
